Relations of Homo sapiens BRD2 in curated interaction databases, through Pathway Commons

BRD2 interacts with ABCE1 (BioGRID) [PMID 36736316]; ACAD11 (BioGRID) [PMID 31753913]; ACE2 (BioGRID) [PMID 36057605]; ACIN1 (BioGRID) [PMID 30554943]; ACTL6A (BioGRID) [PMID 30554943, 31753913]; ACTR5 (BioGRID) [PMID 31753913]; ACTR8 (BioGRID) [PMID 31753913]; ADAMTS1 (BioGRID) [PMID 31753913]; ADNP2 (BioGRID) [PMID 31753913]; AKAP17A (BioGRID) [PMID 31753913]; AMPD2 (BioGRID) [PMID 30554943]; APEX1 (BIND/BioGRID) [PMID 15674341, 34079125]; AR (IntAct/DIP/BioGRID) [PMID 24759320, 28805820]; ARHGAP10 (BioGRID) [PMID 31753913]; ARHGAP23 (BioGRID) [PMID 31753913]; ARID2 (BioGRID) [PMID 31753913]; ARRB2 (BioGRID) [PMID 30554943]; ARSB (BioGRID) [PMID 31753913]; ASF1A (IntAct/BioGRID) [PMID 27107014, 34079125]; ATAD5 (BioGRID) [PMID 31753913]; ATF2 (BIND) [PMID 15546613]; AURKC (BioGRID) [PMID 31753913]; AUTS2 (BioGRID) [PMID 36736316]; BAG1 (IntAct/BioGRID) [PMID 26496610]; BAG2 (BioGRID) [PMID 31753913, 33961781].
BRD2 interacts with BANF1 (BioGRID) [PMID 30554943]; BAZ1B (BioGRID) [PMID 30554943]; BAZ2A (BioGRID) [PMID 31753913]; BCAP31 (BioGRID) [PMID 35831314]; BCL7A (BioGRID) [PMID 31753913]; BCL7C (BioGRID) [PMID 31753913]; BICRA (BioGRID) [PMID 31753913]; BICRAL (BioGRID) [PMID 31753913]; BLOC1S2 (BioGRID) [PMID 30554943]; BPTF (BioGRID) [PMID 31753913]; BRD3 (IntAct/DIP/BioGRID) [PMID 24759320, 28514442, 30554943, 31753913, 33961781]; BRD4 (DIP/BioGRID) [PMID 21555454, 24759320, 30554943, 31239290, 31753913, 32416067]; BRD7 (BioGRID) [PMID 16786191, 31753913]; BRD9 (BioGRID) [PMID 30554943, 31753913]; BRDT (BioGRID) [PMID 31753913]; BRPF1 (IntAct/BioGRID) [PMID 26496610]; BTRC (BioGRID) [PMID 36199071]; C12orf43 (BioGRID) [PMID 31753913]; C17orf49 (BioGRID) [PMID 31753913]; C1orf122 (BioGRID) [PMID 30554943]; C1orf226 (BioGRID) [PMID 31753913]; C1orf35 (BioGRID) [PMID 31753913]; C2CD5 (BioGRID) [PMID 31753913]; CAAP1 (BioGRID) [PMID 31753913]; CACTIN (BioGRID) [PMID 31753913].
BRD2 interacts with CAMKV (IntAct/BioGRID) [PMID 28514442, 32707033, 33961781]; CAP2 (BioGRID) [PMID 30554943]; CAPRIN2 (BioGRID) [PMID 31753913]; CAVIN1 (BioGRID) [PMID 31753913]; CBX1 (BioGRID) [PMID 31753913]; CBX3 (BioGRID) [PMID 30554943, 31753913, 34079125]; CBX4 (BioGRID) [PMID 31753913]; CBX5 (BioGRID) [PMID 30554943, 31753913]; CCDC106 (BioGRID) [PMID 36736316]; CDC14B (IntAct/BioGRID) [PMID 27880917]; CDC27 (BioGRID) [PMID 30554943]; CDC5L (IntAct/BioGRID) [PMID 20467437]; CDK2AP1 (BioGRID) [PMID 30554943]; CDK8 (HPRD) [PMID 12145330]; CENPA (BioGRID) [PMID 34079125]; CEP170 (BioGRID) [PMID 36736316]; CHAF1A (BioGRID) [PMID 30554943, 31753913]; CHAF1B (BioGRID) [PMID 30554943]; CHD3 (BioGRID) [PMID 28977666]; CHD4 (BioGRID) [PMID 28977666, 32744500]; CHD8 (BioGRID) [PMID 30554943]; CHTOP (BioGRID) [PMID 30554943]; CNOT10 (BioGRID) [PMID 30554943]; COIL (BioGRID) [PMID 34079125]; COX5A (IntAct/BioGRID) [PMID 26496610].
BRD2 interacts with CROCC (BioGRID) [PMID 30554943]; CSNK2A1 (IntAct/BioGRID) [PMID 26496610, 31753913, 32707033, 35271311]; CSNK2A2 (IntAct/BioGRID) [PMID 23455922, 26496610, 30554943, 31753913, 32707033]; CSNK2B (IntAct/BioGRID) [PMID 26496610, 30554943, 31753913, 33961781, 35271311]; CT45A5 (BioGRID) [PMID 33961781]; CTCF (BioGRID) [PMID 31753913]; CTNNB1 (BIND) [PMID 15735679]; DAXX (IntAct/BioGRID) [PMID 24981860]; DBN1 (BioGRID) [PMID 30554943]; DCAF8 (BioGRID) [PMID 35831314]; DCTN4 (BioGRID) [PMID 30554943]; DCUN1D5 (BioGRID) [PMID 30554943]; DDR1 (IntAct) [PMID 22057045]; DDX18 (BioGRID) [PMID 31753913]; DDX23 (BioGRID) [PMID 34079125]; DDX24 (BioGRID) [PMID 31753913]; DDX41 (BioGRID) [PMID 31753913, 36736316]; DDX5 (BIND) [PMID 15660129]; DDX52 (BioGRID) [PMID 31753913]; DDX56 (BioGRID) [PMID 31753913]; DEK (BioGRID) [PMID 30554943, 36736316]; DENND2D (IntAct/BioGRID) [PMID 26186194, 28514442, 33961781]; DHX38 (BioGRID) [PMID 30554943]; DHX40 (BioGRID) [PMID 30554943]; DKC1 (BioGRID) [PMID 30554943].
BRD2 interacts with DLAT (BioGRID) [PMID 31753913]; DMAP1 (BioGRID) [PMID 30554943]; DNAJA2 (BioGRID) [PMID 35271311]; DNAJB1 (BioGRID) [PMID 35271311]; DNAJC17 (BioGRID) [PMID 33957083]; DNAJC7 (BioGRID) [PMID 35271311]; DNAJC8 (BioGRID) [PMID 33957083]; DNAJC9 (BioGRID) [PMID 30554943]; DNMT1 (BioGRID) [PMID 30554943]; DNTTIP2 (BioGRID) [PMID 30554943]; DSC2 (BioGRID) [PMID 30554943, 31753913]; E2F1 (BIND/BioGRID/HPRD) [PMID 10965846, 11799066, 11799067, 12808131, 17111193]; E2F2 (BioGRID/HPRD) [PMID 10965846, 12145330]; E2F4 (BIND) [PMID 11799066, 11799067, 15525513, 15782160]; EGFR (BioGRID) [PMID 31444232]; EHMT1 (BioGRID) [PMID 31753913]; EHMT2 (BioGRID) [PMID 31753913]; EIF3K (BioGRID) [PMID 36736316]; ELAVL1 (BioGRID) [PMID 19322201]; ELK3 (IntAct/BioGRID) [PMID 35140242]; EP300 (BIND) [PMID 11314031]; EPB41L1 (IntAct/BioGRID) [PMID 26496610]; EPB41L5 (IntAct/BioGRID) [PMID 28514442, 33961781]; EPHX1 (BioGRID) [PMID 30554943]; ERCC2 (BioGRID) [PMID 30554943].
BRD2 interacts with ERCC3 (BioGRID) [PMID 30554943]; ERCC6L (BioGRID) [PMID 35271311]; ERG (BioGRID) [PMID 28805820]; ESR1 (IntAct/BioGRID) [PMID 31527615]; EVI5L (BioGRID) [PMID 31753913]; EZH1 (BioGRID) [PMID 31753913]; EZH2 (BioGRID) [PMID 27634302]; FAM90A1 (IntAct/BioGRID) [PMID 26186194, 28514442, 33961781, 35016035]; FARP1 (IntAct/BioGRID) [PMID 26496610]; FAU (BioGRID) [PMID 31753913]; FBRSL1 (BioGRID) [PMID 36736316]; FBXL6 (BioGRID) [PMID 31753913]; FBXW7 (BioGRID) [PMID 33658012]; FIBP (BioGRID) [PMID 31753913]; GATAD2A (BioGRID) [PMID 31753913]; GATAD2B (BioGRID) [PMID 30554943, 31753913]; GJD4 (BioGRID) [PMID 31753913]; GNL3 (BioGRID) [PMID 31753913]; GPATCH4 (BioGRID) [PMID 31753913]; GPBAR1 (BioGRID) [PMID 31753913]; GPR108 (BioGRID) [PMID 31753913]; GPT (BioGRID) [PMID 31753913]; GRB2 (BioGRID) [PMID 31753913]; GSN (IntAct) [PMID 21179020]; GTF2F2 (BioGRID) [PMID 30554943].
BRD2 interacts with GTF2H1 (BioGRID) [PMID 30554943]; GTF2H4 (BioGRID) [PMID 30554943]; GTPBP4 (BioGRID) [PMID 31753913]; GTPBP6 (BioGRID) [PMID 30554943]; H1-0 (BioGRID) [PMID 30554943]; H1-10 (BioGRID) [PMID 31753913]; H1-2 (BioGRID) [PMID 31753913]; H1-4 (BioGRID) [PMID 31753913]; H2AC21 (BioGRID) [PMID 30554943]; H2AC4 (BioGRID) [PMID 27248496]; H2AC8 (BioGRID) [PMID 27248496]; H2AX (BioGRID) [PMID 28242625]; H2AZ1 (BioGRID) [PMID 28242625]; H2BC10 (IntAct/BioGRID) [PMID 25281560, 34079125]; H2BC21 (BioGRID) [PMID 14731392, 35271311]; H2BC26 (HPRD) [PMID 14731392]; H2BC3 (BioGRID) [PMID 27248496]; H2BC4 (IntAct/BioGRID) [PMID 25281560, 34079125]; H2BC6 (IntAct/BioGRID) [PMID 25281560, 34079125]; H2BC7 (IntAct/BioGRID) [PMID 25281560, 34079125]; H2BC8 (IntAct/BioGRID) [PMID 25281560, 34079125]; H3-3A (BioGRID) [PMID 36089195]; H3-3B (BioGRID) [PMID 36089195]; H3C1 (IntAct/BioGRID) [PMID 21179020, 25281560, 29568061, 34079125, 36089195]; H3C10 (IntAct/BioGRID) [PMID 21179020, 25281560, 29568061, 34079125, 36089195].
BRD2 interacts with H3C11 (IntAct/BioGRID) [PMID 21179020, 25281560, 29568061, 34079125, 36089195]; H3C12 (IntAct/BioGRID) [PMID 21179020, 25281560, 29568061, 34079125, 36089195]; H3C2 (IntAct/BioGRID) [PMID 21179020, 25281560, 29568061, 34079125, 36089195]; H3C3 (IntAct/BioGRID) [PMID 21179020, 25281560, 29568061, 34079125, 36089195]; H3C4 (IntAct/BioGRID) [PMID 21179020, 25281560, 29568061, 34079125, 36089195]; H3C6 (IntAct/BioGRID) [PMID 21179020, 25281560, 29568061, 34079125, 36089195]; H3C7 (IntAct/BioGRID) [PMID 21179020, 25281560, 29568061, 34079125, 36089195]; H3C8 (IntAct/BioGRID) [PMID 21179020, 25281560, 29568061, 34079125, 36089195]; H4C1 (BIND/IntAct/BioGRID) [PMID 14731392, 15688035, 17148447, 19766566, 20709061, 27248496 and 2 more]; H4C11 (BIND/IntAct/BioGRID) [PMID 14731392, 15688035, 17148447, 19766566, 20709061, 27248496 and 2 more]; H4C12 (BIND/IntAct/BioGRID) [PMID 14731392, 15688035, 17148447, 19766566, 20709061, 27248496 and 2 more]; H4C13 (BIND/IntAct/BioGRID) [PMID 14731392, 15688035, 17148447, 19766566, 20709061, 27248496 and 2 more]; H4C14 (BIND/IntAct/BioGRID) [PMID 14731392, 15688035, 17148447, 19766566, 20709061, 27248496 and 2 more]; H4C15 (BIND/IntAct/BioGRID) [PMID 14731392, 15688035, 17148447, 19766566, 20709061, 27248496 and 2 more]; H4C16 (BIND/IntAct/BioGRID) [PMID 14731392, 15688035, 17148447, 19766566, 20709061, 27248496 and 2 more]; H4C2 (BIND/IntAct/BioGRID) [PMID 14731392, 15688035, 17148447, 19766566, 20709061, 27248496 and 2 more]; H4C3 (BIND/IntAct/BioGRID) [PMID 14731392, 15688035, 17148447, 19766566, 20709061, 27248496 and 2 more]; H4C4 (BIND/IntAct/BioGRID) [PMID 14731392, 15688035, 17148447, 19766566, 20709061, 27248496 and 2 more]; H4C5 (BIND/IntAct/BioGRID) [PMID 14731392, 15688035, 17148447, 19766566, 20709061, 27248496 and 2 more]; H4C6 (BIND/IntAct/BioGRID) [PMID 14731392, 15688035, 17148447, 19766566, 20709061, 27248496 and 2 more]; H4C8 (BIND/IntAct/BioGRID) [PMID 14731392, 15688035, 17148447, 19766566, 20709061, 27248496 and 2 more]; H4C9 (BIND/IntAct/BioGRID) [PMID 14731392, 15688035, 17148447, 19766566, 20709061, 27248496 and 2 more]; HBB (BioGRID) [PMID 30554943]; HDAC1 (BIND) [PMID 15674334]; HDGFL2 (BioGRID) [PMID 36736316].
BRD2 interacts with HMCN2 (BioGRID) [PMID 31753913]; HMGA2 (BioGRID) [PMID 36835656]; HMGN4 (BioGRID) [PMID 30554943]; HMGXB4 (BioGRID) [PMID 31753913]; HNF4A (IntAct/BioGRID) [PMID 35140242]; HP1BP3 (BioGRID) [PMID 30554943]; HTATIP2 (BioGRID) [PMID 31753913]; INO80 (BioGRID) [PMID 31753913]; INO80B (BioGRID) [PMID 28561026, 31753913]; INO80E (BioGRID) [PMID 31753913]; IQCM (BioGRID) [PMID 31753913]; IRX2 (BioGRID) [PMID 31753913]; ITGA3 (BioGRID) [PMID 31753913]; JARID2 (IntAct/BioGRID) [PMID 27705803]; JMJD6 (BioGRID) [PMID 30554943, 31753913]; JPH3 (BioGRID) [PMID 33961781]; JUN (BIND/IntAct) [PMID 15546613, 25609649]; KAT7 (BioGRID) [PMID 30554943]; KAT8 (IntAct) [PMID 22020126]; KCNE3 (BioGRID) [PMID 33961781]; KDM1B (BioGRID) [PMID 31753913]; KDM5A (BIND) [PMID 15949438]; KLF16 (IntAct/BioGRID) [PMID 35140242]; KLF8 (IntAct/BioGRID) [PMID 35140242]; KLHL20 (BioGRID) [PMID 33961781].
BRD2 interacts with KMT5B (BioGRID) [PMID 31753913]; KNOP1 (BioGRID) [PMID 31753913]; LARP7 (BioGRID) [PMID 31753913]; LCOR (BioGRID) [PMID 31753913]; LEO1 (BioGRID) [PMID 36736316]; LIG3 (BioGRID) [PMID 30554943]; LRRK2 (IntAct) [PMID 31046837]; LTK (BioGRID) [PMID 31753913]; LYAR (BioGRID) [PMID 31753913]; LYN (BioGRID) [PMID 34079125]; MACROH2A1 (BioGRID) [PMID 30554943, 31753913]; MACROH2A2 (BioGRID) [PMID 30554943, 31753913]; MBD3 (BioGRID) [PMID 31753913]; MCM4 (IntAct) [PMID 21179020]; MCM7 (IntAct) [PMID 21179020]; MCRS1 (BioGRID) [PMID 31753913]; MCTP1 (BioGRID) [PMID 31753913]; MDC1 (BioGRID) [PMID 30554943]; MDK (IntAct/BioGRID) [PMID 28514442, 33961781]; MECOM (BioGRID) [PMID 23858473]; MED1 (BIND/BioGRID/HPRD) [PMID 12145330, 15989967, 30554943]; MED19 (BioGRID) [PMID 30554943]; MED21 (BIND) [PMID 15989967]; MED22 (BioGRID) [PMID 30554943]; MED24 (BioGRID) [PMID 30554943].
BRD2 interacts with MED26 (BioGRID) [PMID 30554943]; MED29 (BioGRID) [PMID 30554943]; MED30 (BioGRID) [PMID 30554943]; MEPCE (BioGRID) [PMID 31753913]; METTL14 (BioGRID) [PMID 36597993]; METTL3 (BioGRID) [PMID 30554943]; MITF (BIND) [PMID 15716956]; MLKL (BioGRID) [PMID 31753913]; MMP21 (BioGRID) [PMID 31753913]; MRGBP (BioGRID) [PMID 30554943]; MTA1 (BioGRID) [PMID 31753913]; MTA3 (BioGRID) [PMID 31753913]; MTPN (BioGRID) [PMID 36736316]; MYC (BIND/IntAct/BioGRID) [PMID 15856024, 21179020, 30415952, 36424410]; NAT10 (BioGRID) [PMID 30554943, 31753913]; NFIX (IntAct/BioGRID) [PMID 35140242]; NFKBIL1 (BioGRID) [PMID 33961781]; NFRKB (BioGRID) [PMID 31753913]; NIFK (BioGRID) [PMID 31753913, 34079125]; NKAP (BioGRID) [PMID 31753913]; NMT2 (BioGRID) [PMID 36736316]; NOG (BioGRID) [PMID 33961781]; NOL12 (BioGRID) [PMID 31753913]; NOLC1 (BioGRID) [PMID 30554943, 36736316]; NOP56 (BioGRID) [PMID 34079125].
BRD2 interacts with NOS1AP (BioGRID) [PMID 31753913]; NOVA2 (BioGRID) [PMID 30554943]; NSD2 (BioGRID) [PMID 30554943, 31753913]; NSD3 (IntAct/BioGRID) [PMID 26496610, 30554943, 31753913]; NUCB1 (BioGRID) [PMID 30554943]; NUDT21 (BioGRID) [PMID 30554943]; NUMA1 (BioGRID) [PMID 30554943]; NUPR1 (BioGRID) [PMID 32780723]; OBSL1 (BioGRID) [PMID 24711643]; PABPN1 (BioGRID) [PMID 30554943]; PARP1 (BioGRID) [PMID 34079125]; PAX3 (BIND) [PMID 15688035]; PBRM1 (BioGRID) [PMID 30554943, 31753913]; PCNX4 (BioGRID) [PMID 30554943]; PDHX (BioGRID) [PMID 31753913]; PDLIM7 (BioGRID) [PMID 35271311]; PEF1 (BioGRID) [PMID 30554943]; PES1 (IntAct/BioGRID) [PMID 28514442, 33961781]; PEX2 (BioGRID) [PMID 36736316]; PHF10 (BioGRID) [PMID 31753913]; PHF2 (BioGRID) [PMID 31753913]; PHIP (BioGRID) [PMID 30554943]; PIP4K2A (IntAct/BioGRID) [PMID 28514442, 31753913, 33961781]; PIP4K2B (BioGRID) [PMID 31753913]; PIP4K2C (BioGRID) [PMID 31753913].
BRD2 interacts with PKNOX1 (IntAct) [PMID 35914814]; PLCD3 (BioGRID) [PMID 33961781]; PNN (BioGRID) [PMID 30554943]; POGZ (BioGRID) [PMID 30554943]; POLDIP3 (BioGRID) [PMID 30554943]; POLR1E (BioGRID) [PMID 31753913]; POLR1G (BioGRID) [PMID 31753913, 34079125]; POLR2A (BIND/HPRD) [PMID 12145330, 15899964]; POLR2B (IntAct/BioGRID) [PMID 26496610]; POLRMT (BIND) [PMID 16079853]; PPIH (BioGRID) [PMID 31753913]; PRC1 (BioGRID) [PMID 31586073]; PRKN (BioGRID) [PMID 35509820, 35987950]; PRP4K (BioGRID) [PMID 30554943, 31753913]; PRPF3 (BioGRID) [PMID 31753913]; PRPF4 (BioGRID) [PMID 31753913]; PRPS1L1 (BioGRID) [PMID 30554943]; PSIP1 (BioGRID) [PMID 30554943]; PSMG1 (BioGRID) [PMID 30554943]; PWWP2B (IntAct/BioGRID) [PMID 26496610, 30554943, 31753913]; QSER1 (BioGRID) [PMID 35271311]; RAB2B (BioGRID) [PMID 30554943]; RAD18 (BioGRID) [PMID 31076518]; RB1 (BIND) [PMID 15716956, 15949438]; RBL2 (BIND) [PMID 15525513, 15949438].
BRD2 interacts with RBM33 (BioGRID) [PMID 30554943]; RBPJ (BioGRID) [PMID 36129980]; RCC1 (BioGRID) [PMID 30554943]; RFC1 (BioGRID) [PMID 30554943]; RFC2 (BioGRID) [PMID 31753913]; RFC3 (BioGRID) [PMID 31753913]; RFC4 (BioGRID) [PMID 31753913]; RFC5 (BioGRID) [PMID 31753913]; RHOBTB1 (BIND) [PMID 15949438]; RIF1 (BioGRID) [PMID 30554943]; RING1 (BioGRID) [PMID 36736316]; RNF111 (BioGRID) [PMID 36736316]; RPL31 (BioGRID) [PMID 34079125]; RPS26 (BioGRID) [PMID 30554943]; RSBN1 (BioGRID) [PMID 31753913]; RSBN1L (BioGRID) [PMID 31753913]; RSF1 (BioGRID) [PMID 31753913]; RTF1 (BioGRID) [PMID 36736316]; RUNX3 (IntAct) [PMID 24229708]; RUVBL2 (BioGRID) [PMID 26344197]; RYBP (BioGRID) [PMID 36736316]; SAP18 (BioGRID) [PMID 30554943]; SAP30BP (BioGRID) [PMID 36736316]; SCP2 (BioGRID) [PMID 30554943]; SELENOH (BioGRID) [PMID 30554943].
BRD2 interacts with SF1 (IntAct) [PMID 26420826]; SH3BGRL (BioGRID) [PMID 33961781]; SH3BP2 (BioGRID) [PMID 31753913]; SKA3 (BioGRID) [PMID 35271311]; SLC4A1 (BioGRID) [PMID 31753913]; SLIT2 (BioGRID) [PMID 31753913]; SLX4 (BioGRID) [PMID 37071664]; SMARCA1 (BioGRID) [PMID 31753913]; SMARCA2 (BioGRID) [PMID 31753913]; SMARCA4 (BIND/BioGRID) [PMID 15780937, 30554943, 31753913]; SMARCA5 (BioGRID) [PMID 30554943, 31753913]; SMARCB1 (BioGRID) [PMID 30554943]; SMARCC1 (BioGRID) [PMID 30554943, 31753913]; SMARCC2 (BioGRID) [PMID 30554943, 31753913]; SMARCD1 (BioGRID) [PMID 30554943, 31753913]; SMARCD2 (BioGRID) [PMID 30554943, 31753913]; SMARCE1 (BioGRID) [PMID 30554943, 31753913]; SMCHD1 (BioGRID) [PMID 30554943]; SNAI1 (BioGRID) [PMID 31311807]; SNIP1 (BioGRID) [PMID 31753913]; SNRPD2 (BioGRID) [PMID 30554943]; SNRPE (BioGRID) [PMID 30554943]; SNX18 (BioGRID) [PMID 30554943]; SNX27 (BioGRID) [PMID 34315543]; SP1 (BIND) [PMID 11314031, 15674334].
BRD2 interacts with SP3 (BIND) [PMID 11314031]; SPAM1 (BioGRID) [PMID 31753913]; SPDYE4 (IntAct) [PMID 35016035]; SPDYE7P (BioGRID) [PMID 33961781]; SPOP (BioGRID) [PMID 28805820, 28805822, 29996942, 31776466]; SRRM1 (BioGRID) [PMID 30554943]; SRSF10 (BioGRID) [PMID 34316707]; SRSF9 (BioGRID) [PMID 30554943]; SSRP1 (BioGRID) [PMID 30554943]; SULF2 (BioGRID) [PMID 33961781]; SULT1A2 (BioGRID) [PMID 30554943]; SUPT16H (BioGRID) [PMID 30554943]; SUZ12 (BioGRID) [PMID 31753913]; TADA3 (IntAct/BioGRID) [PMID 26496610]; TAF1 (BIND/BioGRID) [PMID 12808131, 15899964, 30554943, 31753913]; TAF10 (BioGRID) [PMID 30554943, 31753913]; TAF12 (BioGRID) [PMID 31753913]; TAF13 (BioGRID) [PMID 31753913]; TAF1C (BioGRID) [PMID 31753913]; TAF2 (BioGRID) [PMID 31753913]; TAF3 (BioGRID) [PMID 30554943, 31753913]; TAF4 (BioGRID) [PMID 31753913]; TAF4B (BIND/BioGRID) [PMID 15601843, 31753913]; TAF5 (BioGRID) [PMID 30554943, 31753913]; TAF6 (BioGRID) [PMID 30554943, 31753913].
BRD2 interacts with TAF7 (BioGRID) [PMID 30554943, 31753913]; TAF8 (BioGRID) [PMID 30554943, 31753913]; TAF9 (BioGRID) [PMID 31753913]; TAF9B (BioGRID) [PMID 31753913]; TAGLN2 (IntAct/BioGRID) [PMID 26496610]; TANC1 (BioGRID) [PMID 31753913]; TBP (BioGRID) [PMID 17111193, 31753913, 35271311]; TBR1 (BioGRID) [PMID 30554943]; TBX5 (BioGRID) [PMID 35182466]; TERF2 (BioGRID) [PMID 20811636]; TFPT (BioGRID) [PMID 31753913]; TMEM214 (BioGRID) [PMID 30554943]; TNPO2 (BioGRID) [PMID 30554943]; TONSL (BioGRID) [PMID 30554943]; TOP1 (BioGRID) [PMID 30554943, 31753913]; TOP2A (BioGRID) [PMID 30554943]; TOP2B (BioGRID) [PMID 30554943]; TOP3B (BioGRID) [PMID 35748872]; TOPBP1 (BioGRID) [PMID 35831314]; TOR1A (BioGRID) [PMID 30554943]; TP53 (BIND/BioGRID) [PMID 15660129, 15674334, 15856012, 15989967, 16009130, 30554943]; TP63 (BIND) [PMID 15856012]; TP73 (BIND) [PMID 15856012, 15893728]; TRIM24 (BioGRID) [PMID 31753913]; TRIM67 (BioGRID) [PMID 36215168].
BRD2 interacts with TSPYL1 (BioGRID) [PMID 31753913]; TSPYL2 (BioGRID) [PMID 31753913]; TTC17 (BioGRID) [PMID 30554943]; TTC7B (BioGRID) [PMID 30554943]; TYW5 (BioGRID) [PMID 31753913]; UBB (IntAct) [PMID 21179020]; UBC (IntAct) [PMID 21179020]; UBE2O (BioGRID) [PMID 35831314]; UBTF (BioGRID) [PMID 30554943]; UHRF1 (BioGRID) [PMID 30554943]; USP24 (BioGRID) [PMID 33257797]; USP39 (BioGRID) [PMID 30554943]; UTP23 (BioGRID) [PMID 33961781]; VANGL1 (BioGRID) [PMID 31753913]; VANGL2 (BioGRID) [PMID 31753913]; VRK1 (BioGRID) [PMID 30554943]; WDR20 (BioGRID) [PMID 31753913]; WDR48 (BioGRID) [PMID 31753913]; WDR76 (BioGRID) [PMID 27248496]; WIZ (BioGRID) [PMID 31753913]; XRCC1 (BioGRID) [PMID 30554943]; YAP1 (BioGRID) [PMID 30472188]; YY1 (BioGRID) [PMID 31753913]; ZBTB17 (BIND) [PMID 15856024, 16142238]; ZC3H3 (BioGRID) [PMID 31753913].
BRD2 interacts with ZC3H4 (BioGRID) [PMID 36736316]; ZFP91 (BioGRID) [PMID 31753913]; ZMYND8 (BioGRID) [PMID 31753913]; ZNF263 (BioGRID) [PMID 32051553]; ZNF330 (BioGRID) [PMID 34079125]; ZNF518A (BioGRID) [PMID 31753913]; ZNF592 (BioGRID) [PMID 31753913]; ZNF687 (BioGRID) [PMID 31753913]; ZNF711 (BioGRID) [PMID 31753913]; ZNF740 (BioGRID) [PMID 31753913]; ZRANB1 (BioGRID) [PMID 35944360].